Phenotype: Punctate opacification of the cornea
Species: Homo sapiens
Database: Human Phenotype Ontology gene annotations
Description: Punctate opacification (reduced transparency) of the corneal stroma.
Identifier: HP:0007856
Synonyms: Punctate corneal opacities
Parent terms: is a Opacification of the corneal stroma

Genes with this phenotype in their diseases (3):
- CHST6 (carbohydrate sulfotransferase 6): Macular corneal dystrophy (ORPHA:98969, very frequent); macular corneal dystrophy (OMIM:217800)
- KRT12 (keratin 12): corneal dystrophy, Meesmann, 1 (OMIM:122100)
- PSMB8 (proteasome 20S subunit beta 8): proteasome-associated autoinflammatory syndrome 1 (OMIM:256040, 1/12)
